Sodium Channel Activity (GO:0005272)
Homo sapiens, Enrichr library GO Molecular Function 2026

Set type: genes annotated to a Gene Ontology molecular function
Resource: http://www.geneontology.org/

Genes (42):
ASIC2 P2RX7 TPCN2 SCNN1G SCNN1D PKD2L1 SCN4A SCN2A KCNK3 ASIC1 SCN3A HCN1 SCN11A HCN4 TRPV3 SLC4A11 SCN7A TPCN1 HCN3 SCNN1A SCN5A ASIC5 SCN9A GRIN1 TRPM4
TRPM5 KCNK1 SCN1A TMEM43 PKD2 ASIC4 NALCN ASIC3 MCOLN3 SCN4B SCN10A SHROOM2 SCN8A HCN2 KCNK9 SCNN1B MCOLN1
